Organism: Homo sapiens
Source: GTRD 20.06 (part 13 of 13)
Method: at least one ChIP-seq meta-cluster of the factor in the promoter, -1000 to +100 bp from the transcription start site

Bound genes, continued:
TANK TAOK1 TAOK2 TAOK3 TAP1 TAP2 TAPBP TAPBPL TAPT1 TAPT1-AS1 TARBP1 TARBP2 TARDBP TARID TARM1 TARS1 TARS2 TARS2P1 TARS3 TAS1R1 TAS1R3 TAS2R15P TAS2R16 TAS2R18P TAS2R2
TAS2R38 TAS2R40 TAS2R41 TAS2R5 TAS2R60 TAS2R62P TAS2R7 TAS2R8 TASL TASOR TASOR2 TASP1 TAT-AS1 TATDN1 TATDN2 TATDN3 TAX1BP1 TAX1BP1-AS1 TAX1BP3 TBATA TBC1D1 TBC1D10A TBC1D10B TBC1D10C TBC1D12
TBC1D13 TBC1D14 TBC1D15 TBC1D16 TBC1D17 TBC1D19 TBC1D2 TBC1D20 TBC1D21 TBC1D22A TBC1D22A-AS1 TBC1D22B TBC1D23 TBC1D24 TBC1D25 TBC1D2B TBC1D30 TBC1D31 TBC1D32 TBC1D3P2 TBC1D3P5 TBC1D3P6 TBC1D3P7 TBC1D4 TBC1D5
TBC1D8 TBC1D8-AS1 TBC1D8B TBC1D9 TBC1D9-AS1 TBC1D9B TBCA TBCB TBCC TBCCD1 TBCD TBCEL TBCK TBILA TBK1 TBKBP1 TBL1X TBL1XR1 TBL1Y TBL2 TBL3 TBP TBPL1 TBPL2 TBR1
TBX1 TBX10 TBX15 TBX18 TBX18-AS1 TBX19 TBX2 TBX20 TBX21 TBX22 TBX3 TBX4 TBX5 TBX5-AS1 TBX6 TBXA2R TBXAS1 TBXT TC2N TCAF1 TCAF2 TCAIM TCAM1P TCAP TCEA1
TCEA2 TCEA3 TCEAL1 TCEAL4 TCEAL8 TCEAL9P1 TCEANC TCEANC2 TCERG1 TCERG1L TCF12 TCF15 TCF19 TCF20 TCF21 TCF23 TCF24 TCF25 TCF3 TCF4 TCF4-AS1 TCF7 TCF7L1 TCF7L1-IT1 TCF7L2
TCFL5 TCHH TCHP TCIRG1 TCL1A TCN2 TCOF1 TCP1 TCP10L TCP10L3 TCP11 TCP11L1 TCP11L2 TCP1P2 TCP1P3 TCTA TCTN1 TCTN2 TCTN3 TDG TDH TDH-AS1 TDO2 TDP1 TDP2
TDRD1 TDRD10 TDRD12 TDRD15 TDRD3 TDRD5 TDRD6 TDRD6-AS1 TDRD7 TDRD9 TDRG1 TDRKH TDRKH-AS1 TDRP TEAD1 TEAD2 TEAD3 TEAD4 TEC TECPR1 TECPR2 TECR TECRP2 TECTA TEDC1
TEDC2 TEDC2-AS1 TEF TEFM TEK TEKT1 TEKT2 TEKT3 TEKT4 TEKT4P3 TEKT5 TEKTL1 TELO2 Telomerase-vert TEN1 TEN1-CDK3 TENM2 TENM3 TENM4 TENM4-AS1 TENT2 TENT4A TENT4B TENT5A TENT5B
TENT5C TENT5C-DT TEP1 TEPSIN TERB1 TERB2 TERC TERF1 TERF1P7 TERF2 TERT TES TESC TESK1 TESK2 TESMIN TESPA1 TET1 TET2 TET3 TEX10 TEX101 TEX12 TEX13B TEX13D
TEX14 TEX14BP TEX15 TEX19 TEX2 TEX22 TEX26 TEX26-AS1 TEX26-AS2 TEX261 TEX264 TEX28 TEX30 TEX35 TEX36-AS1 TEX38 TEX41 TEX44 TEX47 TEX48 TEX51 TEX52 TEX53 TEX54 TEX55
TEX56P TEX9 TF TFAM TFAP2A TFAP2B TFAP2C TFAP2E-AS1 TFAP4 TFB1M TFB2M TFB2MP1 TFCP2 TFCP2L1 TFDP1 TFDP2 TFE3 TFEB TFEC TFF1 TFF2 TFF3 TFG TFGP1 TFIP11
TFIP11-DT TFPI TFPI2 TFPT TFR2 TFRC TG TGDS TGFA TGFA-IT1 TGFB1 TGFB1I1 TGFB2 TGFB3 TGFBI TGFBR1 TGFBR2 TGFBR3 TGFBR3L TGFBRAP1 TGIF1 TGIF2 TGIF2-RAB5IF TGILR TGM2
TGM3 TGM4 TGM5 TGM6 TGM7 TGOLN2 TGS1 TH TH2LCRR THADA THAP1 THAP10 THAP11 THAP12 THAP12P3 THAP12P5 THAP12P8 THAP2 THAP3 THAP3P1 THAP4 THAP5 THAP6 THAP7 THAP7-AS1
THAP8 THAP9 THAP9-AS1 THBD THBS1 THBS2 THBS3 THBS3-AS1 THBS4 THBS4-AS1 THEM4 THEM5 THEM6 THEMIS THEMIS2 THG1L THNSL1 THNSL2 THOC1 THOC2 THOC3 THOC5 THOC6 THOC7 THOP1
THPO THRA THRAP3 THRAP3P1 THRB THRIL THRSP THSD1 THSD4 THSD7A THSD7B THTPA THUMPD1 THUMPD2 THUMPD3 THUMPD3-AS1 THY1 THYN1 TIA1 TIAL1 TIAL1P1 TIALD TIAM1 TIAM2 TICAM1
TICAM2 TICRR TIE1 TIFA TIFAB TIGAR TIGD1 TIGD2 TIGD3 TIGD4 TIGD5 TIGD6 TIGD7 TIGIT TILRLS TIMCC TIMD4 TIMELESS TIMM10 TIMM10B TIMM13 TIMM17A TIMM17B TIMM21 TIMM22
TIMM23 TIMM23B TIMM29 TIMM44 TIMM50 TIMM8A TIMM8B TIMM9 TIMMDC1 TIMP1 TIMP2 TIMP3 TINAG TINAGL1 TINF2 TIPARP TIPE1 TIPE2 TIPE3 TIPIN TIPRL TIRAP TIRAP-AS1 TJAP1 TJP1
TJP2 TJP3 TK1 TK2 TKFC TKT TKTL1 TKTL2 TLCD1 TLCD2 TLCD3A TLCD3B TLCD4 TLCD4-RWDD3 TLCD5 TLDC2 TLE1 TLE1-DT TLE2 TLE3 TLE4 TLE5 TLE6 TLE7 TLK1
TLK2 TLK2P2 TLL1 TLL2 TLN1 TLN2 TLNRD1 TLR1 TLR10 TLR3 TLR4 TLR5 TLR6 TLR9 TLX1 TLX1NB TLX2 TM2D1 TM2D2 TM2D3 TM4SF1 TM4SF1-AS1 TM4SF18 TM4SF18-AS1 TM4SF19
TM4SF19-AS1 TM4SF20 TM4SF4 TM4SF5 TM6SF1 TM6SF2 TM7SF2 TM7SF3 TM9SF1 TM9SF2 TM9SF3 TM9SF4 TMA16 TMA7 TMA7B TMBIM1 TMBIM4 TMBIM6 TMC1 TMC2 TMC4 TMC5 TMC5-AS1 TMC6 TMC7
TMC8 TMCC1 TMCC1-DT TMCC2 TMCC3 TMCO1 TMCO2 TMCO4 TMCO5A TMCO6 TMED1 TMED10 TMED2 TMED3 TMED4 TMED5 TMED6 TMED7 TMED7-TICAM2 TMED8 TMED9 TMEFF1 TMEFF2 TMEM100 TMEM101
TMEM102 TMEM105 TMEM106A TMEM106B TMEM106C TMEM107 TMEM108 TMEM109 TMEM109-DT TMEM11 TMEM11-DT TMEM114 TMEM115 TMEM116 TMEM117 TMEM119 TMEM120A TMEM120B TMEM121 TMEM121B TMEM123 TMEM123-DT TMEM126A TMEM126B TMEM127
TMEM128 TMEM129 TMEM130 TMEM131 TMEM131L TMEM132A TMEM132B TMEM132D TMEM132D-AS1 TMEM132D-AS2 TMEM132E TMEM132E-DT TMEM134 TMEM135 TMEM138 TMEM139 TMEM140 TMEM141 TMEM143 TMEM144 TMEM145 TMEM147 TMEM147-AS1 TMEM14A TMEM14B
TMEM14B-DT TMEM14C TMEM14EP TMEM150A TMEM150B TMEM150C TMEM151B TMEM154 TMEM156 TMEM158 TMEM160 TMEM161A TMEM161B TMEM161B-DT TMEM163 TMEM164 TMEM165 TMEM167A TMEM167B TMEM168 TMEM169 TMEM17 TMEM170A TMEM170B TMEM174
TMEM175 TMEM176A TMEM176B TMEM177 TMEM178A TMEM178B TMEM179 TMEM179B TMEM18 TMEM18-DT TMEM181 TMEM182 TMEM183A TMEM183AP1 TMEM183AP2 TMEM183AP4 TMEM183AP5 TMEM183AP6 TMEM183BP TMEM184A TMEM184B TMEM184B-AS1 TMEM184C TMEM185A TMEM185B
TMEM186 TMEM187 TMEM191A TMEM191C TMEM192 TMEM196 TMEM198 TMEM198B TMEM200A TMEM200B TMEM200C TMEM201 TMEM202 TMEM203 TMEM204 TMEM205 TMEM208 TMEM209 TMEM212 TMEM213 TMEM214 TMEM215 TMEM216 TMEM217 TMEM218
TMEM219 TMEM220 TMEM220-AS1 TMEM221 TMEM222 TMEM223 TMEM225 TMEM225B TMEM229A TMEM229B TMEM230 TMEM231 TMEM232 TMEM233 TMEM234 TMEM237 TMEM238 TMEM238L TMEM239 TMEM240 TMEM242 TMEM243 TMEM244 TMEM245 TMEM248
TMEM25 TMEM250 TMEM252 TMEM253 TMEM254 TMEM255B TMEM256 TMEM256P2 TMEM258 TMEM259 TMEM26 TMEM26-AS1 TMEM260 TMEM263 TMEM263-DT TMEM265 TMEM266 TMEM267 TMEM268 TMEM269 TMEM272 TMEM273 TMEM274P TMEM277P TMEM30A-DT
TMEM30CP TMEM33 TMEM35B TMEM37 TMEM38A TMEM38B TMEM39A TMEM39B TMEM40 TMEM41A TMEM41B TMEM42 TMEM43 TMEM44 TMEM45A TMEM45B TMEM50A TMEM50B TMEM51 TMEM51-AS1 TMEM51-AS2 TMEM52 TMEM52B TMEM53 TMEM54
TMEM59 TMEM59L TMEM60 TMEM62 TMEM63A TMEM63B TMEM63C TMEM64 TMEM65 TMEM67 TMEM68 TMEM69 TMEM70 TMEM71 TMEM72 TMEM72-AS1 TMEM74 TMEM74B TMEM78 TMEM79 TMEM80 TMEM82 TMEM86A TMEM86B TMEM87A
TMEM87B TMEM89 TMEM8B TMEM9 TMEM91 TMEM92 TMEM92-AS1 TMEM94 TMEM97 TMEM97P1 TMEM98 TMEM9B TMF1 TMIGD2 TMIGD3 TMLHE TMOD1 TMOD2 TMOD3 TMOD4 TMPO TMPO-AS1 TMPOP2 TMPPE TMPRSS11A
TMPRSS11B TMPRSS11BNL TMPRSS11D TMPRSS11F TMPRSS12 TMPRSS13 TMPRSS3 TMPRSS4 TMPRSS5 TMPRSS7 TMPRSS9 TMSB10 TMSB15B TMSB4X TMSB4XP4 TMSB4Y TMT1A TMT1B TMTC1 TMTC2 TMTC3 TMTC4 TMUB1 TMUB2 TMX1
TMX2 TMX2-CTNND1 TMX3 TMX4 TNC TNFAIP1 TNFAIP2 TNFAIP3 TNFAIP6 TNFAIP8 TNFRSF10A TNFRSF10A-DT TNFRSF10B TNFRSF10B-AS1 TNFRSF10C TNFRSF10D TNFRSF11A TNFRSF11B TNFRSF12A TNFRSF13C TNFRSF14 TNFRSF18 TNFRSF19 TNFRSF1A TNFRSF21
TNFRSF25 TNFRSF4 TNFRSF6B TNFRSF8 TNFRSF9 TNFSF10 TNFSF11 TNFSF12 TNFSF12-TNFSF13 TNFSF13 TNFSF13B TNFSF14 TNFSF15 TNFSF18 TNFSF4 TNFSF8 TNFSF9 TNIK TNIP1 TNIP2 TNIP3 TNK1 TNK2 TNKS TNKS2
TNKS2-DT TNMD TNN TNNC1 TNNC2 TNNI1 TNNI2 TNNI3 TNNT1 TNNT2 TNNT3 TNP1 TNPO1 TNPO2 TNPO3 TNPO3P1 TNR TNRC18 TNRC6A TNRC6B TNRC6C TNRC6C-AS1 TNS1 TNS1-AS1 TNS2
TNS2-AS1 TNS3 TNS4 TNXB TOB1 TOB1-AS1 TOB2 TOE1 TOGARAM1 TOGARAM2 TOLLIP TOLLIP-DT TOM1 TOM1L1 TOM1L2 TOMM20 TOMM20L TOMM20P2 TOMM20P3 TOMM22 TOMM34 TOMM40 TOMM40L TOMM40P4 TOMM5
TOMM6 TOMM7 TOMM70 TONSL TOP1 TOP1MT TOP2A TOP2B TOP3A TOP3B TOP6BL TOPBP1 TOPORS TOR1A TOR1AIP1 TOR1AIP2 TOR1B TOR2A TOR3A TOR4A TOX TOX-DT TOX2 TOX3 TOX4
TOX4P1 TP53 TP53AIP1 TP53BP1 TP53BP2 TP53I11 TP53I13 TP53I3 TP53INP1 TP53INP2 TP53RK TP53TG1 TP53TG3GP TP53TG5 TP73 TPBG TPBGL TPCN1 TPCN2 TPD52 TPD52L1 TPD52L2 TPGS1 TPGS2 TPH1
TPH2 TPI1 TPI1P2 TPK1 TPM1 TPM2 TPM3 TPM3P9 TPM4 TPMT TPO TPP1 TPP2 TPPP TPPP2 TPPP3 TPR TPRA1 TPRG1 TPRG1L TPRG1LP1 TPRKB TPRKBP2 TPRN TPRXL
TPSAB1 TPSB2 TPSD1 TPSG1 TPST1 TPST2 TPT1 TPT1P3 TPT1P5 TPTE2-AS1 TPX2 TRA2A TRA2B TRABD TRABD-AS1 TRABD2B TRAC TRADD TRAF1 TRAF2 TRAF3 TRAF3IP2 TRAF3IP2-AS1 TRAF3IP3 TRAF4
TRAF5 TRAF6 TRAF7 TRAFD1 TRAIP TRAJ1 TRAJ10 TRAJ11 TRAJ12 TRAJ14 TRAJ17 TRAJ18 TRAJ19 TRAJ2 TRAJ20 TRAJ23 TRAJ24 TRAJ25 TRAJ26 TRAJ27 TRAJ28 TRAJ3 TRAJ30 TRAJ31 TRAJ32
TRAJ35 TRAJ36 TRAJ39 TRAJ4 TRAJ41 TRAJ42 TRAJ48 TRAJ49 TRAJ50 TRAJ53 TRAJ54 TRAJ55 TRAJ57 TRAJ59 TRAJ6 TRAJ60 TRAJ61 TRAJ7 TRAK1 TRAK2 TRAM1 TRAM1L1 TRAM2 TRAM2-AS1 TRANK1
TRAP1 TRAPPC1 TRAPPC10 TRAPPC11 TRAPPC12 TRAPPC13 TRAPPC14 TRAPPC2 TRAPPC2B TRAPPC2L TRAPPC3 TRAPPC4 TRAPPC5 TRAPPC6A TRAPPC6B TRAPPC8 TRAPPC9 TRARG1 TRAV1-2 TRAV12-2 TRAV13-1 TRAV13-2 TRAV14DV4 TRAV20 TRAV21
TRAV22 TRAV25 TRAV26-2 TRAV3 TRAV30 TRAV32 TRAV35 TRAV36DV7 TRAV38-1 TRAV4 TRAV40 TRAV41 TRAV5 TRAV6 TRAV8-1 TRAV8-2 TRAV8-3 TRAV8-4 TRAV8-6 TRAV9-2 TRBC1 TRBC2 TRBJ1-3 TRBJ1-4 TRBJ1-5
TRBJ2-1 TRBJ2-2 TRBJ2-2P TRBJ2-5 TRBJ2-6 TRBJ2-7 TRBV10-3 TRBV11-1 TRBV11-2 TRBV12-1 TRBV12-2 TRBV12-3 TRBV12-4 TRBV12-5 TRBV13 TRBV16 TRBV17 TRBV18 TRBV19 TRBV2 TRBV20-1 TRBV20OR9-2 TRBV23-1 TRBV23OR9-2 TRBV24-1
TRBV24OR9-2 TRBV25-1 TRBV27 TRBV28 TRBV29OR9-2 TRBV3-1 TRBV30 TRBV4-1 TRBV4-2 TRBV5-3 TRBV5-5 TRBV5-6 TRBV5-7 TRBV6-1 TRBV6-3 TRBV6-5 TRBV6-6 TRBV6-7 TRBV6-8 TRBV7-1 TRBV7-2 TRBV7-3 TRBV7-5 TRBV7-9 TRBV8-1
TRBV9 TRCG1P TRCR1 TRD-AS1 TRDD2 TRDD3 TRDJ4 TRDMT1 TRDN-AS1 TRDV1 TRDV2 TRDV3 TREH TREM1 TREM2 TREML1 TREML2 TRERF1 TREX1 TREX2 TRG-AS1 TRGC1 TRGC2 TRGJ1 TRGJP
TRGJP1 TRGJP2 TRGV1 TRGV10 TRGV2 TRGV3 TRGV4 TRGV5 TRGV5P TRGV7 TRGV8 TRGV9 TRGVB TRHDE TRHR TRIAP1 TRIB1 TRIB2 TRIB3 TRIDDENT TRIM10 TRIM11 TRIM11-AS1 TRIM13 TRIM14
TRIM15 TRIM16 TRIM16L TRIM17 TRIM2 TRIM21 TRIM22 TRIM23 TRIM24 TRIM25 TRIM26 TRIM26BP TRIM27 TRIM28 TRIM29 TRIM3 TRIM31 TRIM32 TRIM33 TRIM34 TRIM35 TRIM36 TRIM37 TRIM38 TRIM39
TRIM39-RPP21 TRIM4 TRIM40 TRIM41 TRIM43CP TRIM44 TRIM45 TRIM46 TRIM47 TRIM49D1 TRIM5 TRIM50 TRIM52 TRIM54 TRIM55 TRIM56 TRIM58 TRIM59 TRIM59-IFT80 TRIM6 TRIM6-TRIM34 TRIM60 TRIM60P14 TRIM61 TRIM62
TRIM63 TRIM65 TRIM66 TRIM67 TRIM67-AS1 TRIM68 TRIM69 TRIM7 TRIM71 TRIM75 TRIM8 TRIM9 TRIML1 TRIML2 TRIO TRIOBP TRIP10 TRIP11 TRIP12 TRIP13 TRIP4 TRIP6 TRIQK TRIR TRIT1
TRMO TRMT1 TRMT10A TRMT10B TRMT10BP1 TRMT10C TRMT11 TRMT112 TRMT112P2 TRMT112P5 TRMT13 TRMT1L TRMT2A TRMT2B TRMT44 TRMT5 TRMT6 TRMT61A TRMT61B TRMT9B TRMU TRNAU1AP TRNP1 TRNT1 TROAP
TRPA1 TRPC1 TRPC2 TRPC3 TRPC4 TRPC4AP TRPC6 TRPC6P3 TRPC6P5 TRPC7 TRPM1 TRPM2 TRPM3 TRPM4 TRPM6 TRPM7 TRPM8 TRPS1 TRPT1 TRPV1 TRPV2 TRPV3 TRPV4 TRPV6 TRRAP
TRUB1 TRUB2 TSACC TSBP1 TSC1 TSC2 TSC22D1 TSC22D1-AS1 TSC22D2 TSC22D3 TSC22D4 TSEN15 TSEN2 TSEN34 TSEN54 TSFM TSG101 TSGA10 TSHB TSHR TSHZ1 TSHZ2 TSHZ3 TSIX TSKS
TSKU TSKU-AS1 TSLIG1 TSLIG2 TSLIG3B TSLIG3C TSLP TSN TSNARE1 TSNAX TSNAX-DISC1 TSNAX-DT TSNAXIP1 TSPAN1 TSPAN10 TSPAN11 TSPAN12 TSPAN13 TSPAN14 TSPAN15 TSPAN16 TSPAN17 TSPAN18 TSPAN19 TSPAN2
TSPAN3 TSPAN31 TSPAN32 TSPAN33 TSPAN4 TSPAN5 TSPAN6 TSPAN7 TSPAN8 TSPAN9 TSPAN9-IT1 TSPEAR TSPEAR-AS1 TSPO TSPO2 TSPOAP1 TSPOAP1-AS1 TSPY26P TSPYL1 TSPYL2 TSPYL4 TSPYL5 TSR1 TSR2 TSR3
TSSC2 TSSC4 TSSK1B TSSK3 TSSK4 TSSK5P TSSK6 TST TSTD1 TSTD2 TSTD3 TTBK1 TTBK2 TTC1 TTC12 TTC12-DT TTC13 TTC14 TTC14-DT TTC16 TTC17 TTC19 TTC21A TTC21B TTC23
TTC23L TTC23L-AS1 TTC24 TTC27 TTC28 TTC28-AS1 TTC29 TTC3 TTC31 TTC32 TTC33 TTC34 TTC36 TTC36-AS1 TTC38 TTC39A TTC39A-AS1 TTC39B TTC39C TTC39C-AS1 TTC4 TTC41P TTC5 TTC6 TTC7A
TTC7B TTC7B-AS1 TTC7B-AS2 TTC8 TTC9 TTC9-DT TTC9B TTC9C TTF1 TTF2 TTI1 TTI2 TTK TTL TTLL1 TTLL1-AS1 TTLL10 TTLL10-AS1 TTLL11 TTLL11-IT1 TTLL12 TTLL13 TTLL2 TTLL3 TTLL4
TTLL5 TTLL6 TTLL7 TTLL7-IT1 TTLL8 TTLL9 TTN TTPA TTPAL TTR TTTY14 TTTY15 TTTY5 TTYH1 TTYH2 TTYH3 TUB TUB-AS1 TUBA1A TUBA1B TUBA1C TUBA3C TUBA3FP TUBA4A TUBA4B
TUBA8 TUBAL3 TUBAP10 TUBAP11 TUBAP12 TUBAP13 TUBAP14 TUBAP2 TUBB TUBB2A TUBB2B TUBB2BP1 TUBB3 TUBB4A TUBB4B TUBB4BP1 TUBB4BP2 TUBB4BP5 TUBB6 TUBB8 TUBB8P1 TUBB8P3 TUBBP6 TUBD1 TUBE1
TUBG1 TUBG1P TUBG2 TUBGCP2 TUBGCP3 TUBGCP4 TUBGCP5 TUBGCP6 TUFM TUFT1 TUG1 TULP1 TULP2 TULP3 TULP4 TUNAR TUSC1 TUSC2 TUSC3 TUT1 TUT4 TUT7 TVP23A TVP23B TVP23C
TVP23C-CDRT4 TWF1 TWF2 TWF2-DT TWIST1 TWIST2 TWNK TWSG1 TWSG1-DT TXK TXLNA TXLNB TXLNG TXLNGY TXN TXN2 TXNDC11 TXNDC12 TXNDC15 TXNDC16 TXNDC17 TXNDC2 TXNDC5 TXNDC9 TXNDC9P1
TXNIP TXNL1 TXNL1P1 TXNL4A TXNL4B TXNRD1 TXNRD1-AS1 TXNRD2 TXNRD3 TYK2 TYMP TYMS TYMSP2 TYRO3 TYROBP TYRP1 TYSND1 TYW1 TYW1B TYW2 TYW3 TYW5 TZMP1 U2AF1 U2AF1L4
U2AF2 U2SURP U2SURP-AS1 U2SURPP1 U3 U4 U47924.1 U47924.2 U47924.3 U62317.1 U62317.2 U62631.1 U7 U91324.1 U91328.2 U91328.3 UACA UAP1 UAP1L1 UBA1 UBA2 UBA3 UBA5 UBA52 UBA52P9
UBA6 UBA6-DT UBA7 UBAC1 UBAC2 UBAC2-AS1 UBALD1 UBALD2 UBAP1 UBAP1L UBAP2 UBAP2L UBASH3A UBASH3B UBB UBC UBE2A UBE2B UBE2C UBE2CP2 UBE2D1 UBE2D2 UBE2D3 UBE2D4 UBE2E1
UBE2E2 UBE2E2-DT UBE2E3 UBE2F UBE2F-SCLY UBE2G1 UBE2G2 UBE2H UBE2I UBE2I-AS1 UBE2J1 UBE2J2 UBE2K UBE2L3 UBE2L5 UBE2L6 UBE2M UBE2N UBE2O UBE2Q1 UBE2Q2 UBE2Q2P1 UBE2Q2P2 UBE2Q2P7 UBE2QL1
UBE2R2 UBE2R2-AS1 UBE2S UBE2T UBE2U UBE2V1 UBE2V1P10 UBE2V1P12 UBE2V1P4 UBE2V1P5 UBE2V1P7 UBE2V2 UBE2V2P1 UBE2W UBE2Z UBE3A UBE3B UBE3C UBE3D UBE4A UBE4B UBFD1 UBIAD1 UBL3 UBL4A
UBL5 UBL7 UBL7-DT UBLCP1 UBN1 UBN2 UBOX5 UBOX5-AS1 UBP1 UBQLN1 UBQLN1-AS1 UBQLN2 UBQLN4 UBR1 UBR2 UBR3 UBR4 UBR5 UBR7 UBTD1 UBTD2 UBTF UBTFL7 UBXN1 UBXN10
UBXN10-AS1 UBXN11 UBXN2A UBXN2B UBXN4 UBXN6 UBXN7 UBXN7-AS1 UBXN8 UCA1 UCHL1 UCHL1-DT UCHL3 UCHL5 UCK1 UCK2 UCKL1 UCN UCN2 UCP1 UCP2 UCP3 UEVLD UFC1 UFD1
UFD1-AS1 UFL1 UFM1 UFSP1 UFSP2 UGCG UGDH UGDH-AS1 UGGT1 UGGT2 UGP2 UGT1A3 UGT1A4 UGT1A7 UGT1A9 UGT2A3 UGT2A3P7 UGT2B10 UGT2B11 UGT2B11-AS1 UGT2B15 UGT2B26P UGT2B28 UGT2B7 UGT3A1
UGT3A2 UGT8 UHMK1 UHRF1 UHRF2 UIMC1 ULBP1 ULBP2 ULBP3 ULK1 ULK2 ULK3 ULK4 UMAD1 UMLILO UMOD UMODL1 UMPS UNC119 UNC119B UNC13A UNC13B UNC13C UNC13D UNC45A
UNC50 UNC5A UNC5B UNC5B-AS1 UNC5C UNC5CL UNC5D UNC79 UNC80 UNC93A UNC93B1 UNC93B8 UNG UNK UNKL UNKL-AS1 UPB1 UPF1 UPF2 UPF3A UPF3B UPK1A UPK1B UPK2 UPK3A
UPK3B UPP1 UPP2 UPRT UQCC1 UQCC2 UQCC3 UQCC4 UQCC5 UQCC6 UQCR10 UQCR11 UQCRB UQCRB-AS1 UQCRBP2 UQCRC1 UQCRC2 UQCRC2P1 UQCRFS1 UQCRFS1-DT UQCRH UQCRHP4 UQCRQ URAD URAHP
URB1 URB2 URGCP URGCP-MRPS24 URI1 URM1 UROD UROS USB1 USE1 USF1 USF2 USF3 USH1C USH1G USHBP1 USO1 USP1 USP10 USP11 USP12 USP13 USP14 USP15 USP16
USP17L24 USP18 USP19 USP2 USP2-AS1 USP20 USP21 USP22 USP24 USP25 USP27X USP27X-DT USP28 USP29 USP3 USP3-AS1 USP30 USP31 USP32 USP33 USP34 USP34-DT USP35 USP36 USP37
USP38 USP38-DT USP39 USP4 USP40 USP41P USP42 USP43 USP44 USP45 USP46 USP46-DT USP47 USP48 USP49 USP5 USP50 USP51 USP53 USP54 USP6NL USP6NL-AS1 USP7 USP7-AS1 USP7P1
USP8 USP8P1 USP9X USPL1 UST UTF1 UTP11 UTP14A UTP15 UTP18 UTP20 UTP23 UTP25 UTP3 UTP4 UTP6 UTRN UTS2 UTS2B UTS2R UTY UVRAG UVSSA UXS1 UXT
UXT-AS1 VAC14 VAC14-AS1 VAMP1 VAMP2 VAMP3 VAMP4 VAMP5 VAMP7 VAMP8 VANGL1 VANGL2 VAPA VAPB VARS1 VARS2 VASH1 VASH2 VASN VASP VAT1 Vault Vault-3 VAV1 VAV2
VAV3 VAV3-AS1 VAX1 VAX2 VBP1 VCAM1 VCAN VCAN-AS1 VCF1 VCF2 VCL VCP VCPIP1 VCPKMT VDAC1 VDAC1P13 VDAC1P9 VDAC2 VDAC3 VDR VEGFA VEGFB VEGFC VENTXP2 VEPH1
VEZF1 VEZT VGF VGLL1 VGLL2 VGLL3 VGLL4 VHL VIL1 VILL VIM VIM-AS1 VIM2P VINAC1P VIPAS39 VIPR1 VIPR2 VIRMA VIRMA-DT VIT VKORC1 VKORC1L1 VLDLR VLDLR-AS1 VMA12
VMA21 VMA22 VMAC VMO1 VMP1 VN1R103P VN1R104P VN1R12P VN1R18P VN1R20P VN1R35P VN1R46P VN1R65P VN1R67P VN1R80P VN1R83P VN1R90P VN2R10P VNN1 VNN2 VNN3P VOPP1 VPREB1 VPS11 VPS13A
VPS13B VPS13B-DT VPS13C VPS13D VPS16 VPS18 VPS25 VPS26A VPS26B VPS26BP1 VPS26C VPS28 VPS29 VPS33A VPS33B VPS33B-DT VPS35 VPS35L VPS36 VPS37A VPS37B VPS37C VPS37D VPS39 VPS41
VPS45 VPS4A VPS4B VPS50 VPS51 VPS51P1 VPS51P10 VPS51P11 VPS51P14 VPS51P19 VPS52 VPS53 VPS54 VPS72 VPS8 VPS9D1 VPS9D1-AS1 VRK1 VRK2 VRK3 VRTN VSIG1 VSIG10 VSIG10L VSIG2
VSIG4 VSIG8 VSIR VSNL1 VSTM1 VSTM2A VSTM2A-OT1 VSTM2B VSTM2B-DT VSTM2L VSTM4 VSTM5 VSX1 VSX2 VTA1 VTCN1 VTI1A VTI1B VTN VTRNA1-1 VTRNA1-2 VTRNA1-3 VTRNA2-1 VWA1 VWA2
VWA3A VWA3B VWA5A VWA5B1 VWA5B2 VWA7 VWA8 VWA8-AS1 VWC2 VWC2L VWCE VWDE VWF VXN WAC WAPL WAPL-DT WARS1 WARS2 WARS2-AS1 WARS2P1 WAS WASF1 WASF2 WASF3
WASH3P WASH6P WASHC2A WASHC2C WASHC2FP WASHC3 WASHC4 WASHC5 WASL WASL-DT WBP1 WBP11P1 WBP2 WBP2P1 WBP4 WDCP WDFY1 WDFY2 WDFY3 WDFY3-AS1 WDFY3-AS2 WDFY4 WDHD1 WDPCP WDR1
WDR11 WDR11-DT WDR12 WDR13 WDR17 WDR18 WDR19 WDR20 WDR24 WDR25 WDR26 WDR27 WDR3 WDR31 WDR33 WDR35 WDR35-DT WDR36 WDR37 WDR38 WDR4 WDR41 WDR43 WDR44 WDR45
WDR45B WDR46 WDR47 WDR48 WDR49 WDR5 WDR53 WDR53P1 WDR54 WDR55 WDR59 WDR5B WDR5B-DT WDR6 WDR62 WDR64 WDR7 WDR7-OT1 WDR70 WDR70P1 WDR72 WDR73 WDR74 WDR75 WDR76
WDR77 WDR81 WDR82 WDR83 WDR83OS WDR86 WDR86-AS1 WDR87 WDR87BP WDR89 WDR90 WDR91 WDR93 WDR97 WDSUB1 WDTC1 WEE1 WEE2-AS1 WFDC1 WFDC11 WFDC13 WFDC2 WFDC21P WFDC3 WFDC5
WFDC6 WFDC8 WFIKKN1 WFIKKN2 WFS1 WHAMM WHAMMP4 WHR1 WHRN WHSC1L2P WIF1 WIPF1 WIPF2 WIPF3 WIPI1 WIPI2 WIZ WLS WNK1 WNK2 WNK3 WNK4 WNT1 WNT10A WNT10B
WNT11 WNT16 WNT2 WNT2B WNT3 WNT3A WNT4 WNT5A WNT5B WNT7A WNT7B WNT8B WNT9A WRAP53 WRAP73 WRN WRNIP1 WSB1 WSB2 WSCD1 WSCD2 WSPAR WT1 WT1-AS WTAP
WTAPP1 WTIP WWC1 WWC2 WWC2-AS1 WWC2-AS2 WWC3 WWOX WWOX-AS1 WWOX-AS2 WWP1 WWP1-AS1 WWP2 WWTR1 WWTR1-AS1 XAB2 XAF1 XAGE5 XBP1 XCR1 XDH XG XIAP XIAPP1 XIAPP3
XIRP2 XIST XK XKR4 XKR4-AS1 XKR5 XKR6 XKR7 XKR9 XNDC1N XPA XPC XPNPEP1 XPNPEP2 XPNPEP3 XPO1 XPO4 XPO5 XPO6 XPO7 XPOT XPOTP1 XPR1 XRCC1 XRCC2
XRCC3 XRCC4 XRCC5 XRCC6 XRCC6P2 XRCC6P4 XRN1 XRN2 XRRA1 XTBD1 XXYLT1 XXYLT1-AS1 XXYLT1-AS2 XYLB XYLT1 XYLT2 YAE1 YAE1-DT YAF2 YAP1 YAP1-DT YAP1P1 YARS1 YARS2 YBEY
YBX1 YBX1P7 YBX2 YBX3 YDJC YEATS2 YEATS4 YES1 YIF1A YIF1B YIPF1 YIPF2 YIPF3 YIPF4 YIPF5 YIPF6 YIPF7 YJU2 YJU2B YKT6 YLPM1 YME1L1 YOD1 YPEL1 YPEL2
YPEL3 YPEL3-DT YPEL4 YPEL5 YPEL5P4 YRDC YRDCP2 YTHDC1 YTHDC2 YTHDF1 YTHDF2 YTHDF3 YWHAB YWHAE YWHAG YWHAH YWHAQ YWHAQP5 YWHAZ YY1 YY1AP1 Y_RNA Z69706.1 Z82196.1 Z82214.1
Z82244.1 Z82244.2 Z83843.1 Z83851.2 Z92544.2 Z93241.1 Z93403.1 Z93930.2 Z93930.3 Z94721.1 Z95114.4 Z96074.1 Z97192.1 Z97198.1 Z97205.2 Z97353.2 Z97653.1 Z98752.4 Z98884.1 Z98941.1 Z99289.2 Z99572.1 Z99716.1 Z99758.1 Z99774.1
Z99916.3 Z99943.1 ZACN ZAP70 ZAR1 ZAR1L ZBBX ZBED1 ZBED11 ZBED3 ZBED3-AS1 ZBED4 ZBED5 ZBED5-AS1 ZBED6 ZBED8 ZBED8L ZBP1 ZBTB1 ZBTB10 ZBTB11 ZBTB11-AS1 ZBTB12 ZBTB14 ZBTB16
ZBTB17 ZBTB18 ZBTB2 ZBTB20 ZBTB20-AS1 ZBTB20-AS4 ZBTB20-AS5 ZBTB21 ZBTB22 ZBTB24 ZBTB25 ZBTB26 ZBTB3 ZBTB32 ZBTB33 ZBTB34 ZBTB35 ZBTB37 ZBTB38 ZBTB39 ZBTB4 ZBTB40 ZBTB41 ZBTB42 ZBTB43
ZBTB44 ZBTB44-DT ZBTB45 ZBTB46 ZBTB47 ZBTB48 ZBTB49 ZBTB5 ZBTB6 ZBTB7A ZBTB7B ZBTB7C ZBTB8A ZBTB8B ZBTB9 ZC2HC1A ZC2HC1B ZC2HC1C ZC3H10 ZC3H11A ZC3H11D ZC3H12A ZC3H12B ZC3H12C ZC3H12D
ZC3H13 ZC3H14 ZC3H15 ZC3H18 ZC3H3 ZC3H4 ZC3H6 ZC3H7A ZC3H7B ZC3H8 ZC3HAV1 ZC3HAV1L ZC3HC1 ZC4H2 ZCCHC10 ZCCHC10P1 ZCCHC13 ZCCHC14 ZCCHC17 ZCCHC18 ZCCHC2 ZCCHC24 ZCCHC3 ZCCHC4 ZCCHC7
ZCCHC8 ZCCHC9 ZCRB1 ZCWPW1 ZCWPW2 ZDHHC1 ZDHHC11 ZDHHC11B ZDHHC12 ZDHHC13 ZDHHC14 ZDHHC16 ZDHHC17 ZDHHC18 ZDHHC19 ZDHHC1P1 ZDHHC2 ZDHHC20 ZDHHC20P1 ZDHHC20P3 ZDHHC21 ZDHHC22 ZDHHC23 ZDHHC24 ZDHHC3
ZDHHC4 ZDHHC4P1 ZDHHC5 ZDHHC6 ZDHHC7 ZDHHC8 ZDHHC8BP ZDHHC9 ZEB1 ZEB1-AS1 ZEB2 ZEB2-AS1 ZER1 ZFAND1 ZFAND2A ZFAND2A-DT ZFAND2B ZFAND3 ZFAND3-DT ZFAND4 ZFAND5 ZFAND6 ZFAS1 ZFAT ZFAT-AS1
ZFC3H1 ZFHX2 ZFHX3 ZFHX3-AS1 ZFHX4 ZFHX4-AS1 ZFP1 ZFP14 ZFP2 ZFP28 ZFP28-DT ZFP3 ZFP3-DT ZFP30 ZFP36 ZFP36L1 ZFP36L2 ZFP37 ZFP41 ZFP42 ZFP57 ZFP62 ZFP64 ZFP69 ZFP69B
ZFP82 ZFP90 ZFP91 ZFP91P1 ZFPL1 ZFPM1 ZFPM1-AS1 ZFPM2 ZFR ZFR2 ZFTA ZFTRAF1 ZFX ZFX-AS1 ZFY ZFYVE1 ZFYVE16 ZFYVE19 ZFYVE21 ZFYVE26 ZFYVE27 ZFYVE28 ZFYVE9 ZG16B ZGLP1
ZGPAT ZGRF1 ZHX1 ZHX1-C8orf76 ZHX2 ZHX3 ZIC1 ZIC2 ZIC3 ZIC4 ZIC5 ZIK1 ZIM2 ZIM2-AS1 ZKSCAN1 ZKSCAN2 ZKSCAN2-DT ZKSCAN3 ZKSCAN4 ZKSCAN5 ZKSCAN7 ZKSCAN8 ZKSCAN8P2 ZMAT1 ZMAT2
ZMAT3 ZMAT4 ZMAT5 ZMIZ1 ZMIZ1-AS1 ZMIZ2 ZMPSTE24 ZMYM1 ZMYM2 ZMYM3 ZMYM4 ZMYM4-AS1 ZMYM5 ZMYM6 ZMYND10 ZMYND11 ZMYND12 ZMYND15 ZMYND19 ZMYND8 ZNF10 ZNF100 ZNF101 ZNF101P2 ZNF106
ZNF107 ZNF112 ZNF114 ZNF12 ZNF121 ZNF123P ZNF124 ZNF132 ZNF133 ZNF134 ZNF136 ZNF138 ZNF14 ZNF140 ZNF141 ZNF142 ZNF143 ZNF143-AS1 ZNF146 ZNF148 ZNF154 ZNF155 ZNF16 ZNF160 ZNF165
ZNF169 ZNF17 ZNF174 ZNF175 ZNF18 ZNF180 ZNF181 ZNF182 ZNF184 ZNF185 ZNF189 ZNF19 ZNF195 ZNF2 ZNF20 ZNF200 ZNF202 ZNF205 ZNF207 ZNF211 ZNF212 ZNF213 ZNF213-AS1 ZNF214 ZNF215
ZNF217 ZNF219 ZNF22 ZNF22-AS1 ZNF221 ZNF222 ZNF223 ZNF224 ZNF225 ZNF225-AS1 ZNF226 ZNF227 ZNF229 ZNF23 ZNF230 ZNF230-DT ZNF232 ZNF232-AS1 ZNF233 ZNF234 ZNF235 ZNF236 ZNF236-DT ZNF239 ZNF24
ZNF248 ZNF25 ZNF25-DT ZNF250 ZNF251 ZNF252P ZNF252P-AS1 ZNF253 ZNF254 ZNF256 ZNF257 ZNF26 ZNF260 ZNF263 ZNF264 ZNF266 ZNF267 ZNF268 ZNF271P ZNF273 ZNF274 ZNF276 ZNF276-AS1 ZNF277 ZNF277-AS1
ZNF28 ZNF280A ZNF280B ZNF280C ZNF280D ZNF281 ZNF282 ZNF283 ZNF284 ZNF285 ZNF286A ZNF287 ZNF292 ZNF295-AS1 ZNF296 ZNF3 ZNF30 ZNF300 ZNF300P1 ZNF302 ZNF304 ZNF311 ZNF316 ZNF317 ZNF318
ZNF319 ZNF32 ZNF320 ZNF321P ZNF322 ZNF324 ZNF324B ZNF326 ZNF329 ZNF331 ZNF333 ZNF334 ZNF335 ZNF337 ZNF337-AS1 ZNF33A ZNF33B ZNF33CP ZNF34 ZNF341 ZNF341-AS1 ZNF343 ZNF345 ZNF346 ZNF347
ZNF35 ZNF350 ZNF350-AS1 ZNF354A ZNF354B ZNF354C ZNF358 ZNF362 ZNF365 ZNF366 ZNF367 ZNF37A ZNF37BP ZNF382 ZNF383 ZNF384 ZNF385A ZNF385B ZNF385C ZNF385D ZNF385D-AS2 ZNF391 ZNF394 ZNF395 ZNF396
ZNF397 ZNF398 ZNF407 ZNF407-AS1 ZNF408 ZNF41 ZNF410 ZNF414 ZNF416 ZNF417 ZNF418 ZNF419 ZNF420 ZNF423 ZNF425 ZNF426 ZNF426-DT ZNF428 ZNF429 ZNF43 ZNF430 ZNF431 ZNF432 ZNF433 ZNF433-AS1
ZNF436 ZNF436-AS1 ZNF438 ZNF439 ZNF44 ZNF440 ZNF441 ZNF442 ZNF443 ZNF444 ZNF445 ZNF446 ZNF449 ZNF45 ZNF451 ZNF454 ZNF460 ZNF460-AS1 ZNF461 ZNF462 ZNF467 ZNF468 ZNF470 ZNF470-DT ZNF471
ZNF473 ZNF473-AS1 ZNF473CR ZNF474 ZNF474-AS1 ZNF475 ZNF48 ZNF480 ZNF483 ZNF484 ZNF485 ZNF486 ZNF487 ZNF488 ZNF490 ZNF491 ZNF492 ZNF493 ZNF496 ZNF497 ZNF500 ZNF501 ZNF502 ZNF503 ZNF503-AS1
ZNF503-AS2 ZNF506 ZNF507 ZNF510 ZNF511 ZNF511-PRAP1 ZNF512 ZNF512B ZNF513 ZNF514 ZNF516 ZNF516-AS1 ZNF516-DT ZNF517 ZNF518A ZNF518B ZNF519 ZNF519P4 ZNF521 ZNF524 ZNF525 ZNF526 ZNF527 ZNF528 ZNF528-AS1
ZNF529 ZNF529-AS1 ZNF530 ZNF532 ZNF534 ZNF536 ZNF540 ZNF541 ZNF542P ZNF543 ZNF544 ZNF546 ZNF547 ZNF548 ZNF549 ZNF550 ZNF551 ZNF552 ZNF554 ZNF555 ZNF557 ZNF558 ZNF559 ZNF559-ZNF177 ZNF560
ZNF561 ZNF561-AS1 ZNF562 ZNF563 ZNF564 ZNF565 ZNF566 ZNF566-AS1 ZNF567 ZNF568 ZNF569 ZNF56P ZNF57 ZNF570 ZNF571 ZNF571-AS1 ZNF572 ZNF573 ZNF574 ZNF575 ZNF576 ZNF577 ZNF578 ZNF579 ZNF580
ZNF581 ZNF582 ZNF582-DT ZNF583 ZNF584 ZNF585A ZNF585B ZNF586 ZNF587 ZNF587B ZNF589 ZNF592 ZNF593 ZNF593OS ZNF594 ZNF594-DT ZNF595 ZNF596 ZNF597 ZNF598 ZNF599 ZNF600 ZNF605 ZNF606 ZNF606-AS1
ZNF607 ZNF608 ZNF609 ZNF610 ZNF611 ZNF613 ZNF614 ZNF615 ZNF616 ZNF618 ZNF619 ZNF620 ZNF621 ZNF622 ZNF623 ZNF624 ZNF625 ZNF626 ZNF627 ZNF628 ZNF629 ZNF630 ZNF638 ZNF639 ZNF641
ZNF644 ZNF646 ZNF648 ZNF649 ZNF649-AS1 ZNF652 ZNF652-AS1 ZNF653 ZNF654 ZNF655 ZNF66 ZNF660 ZNF662 ZNF664 ZNF665 ZNF667 ZNF667-AS1 ZNF668 ZNF669 ZNF670 ZNF670-ZNF695 ZNF671 ZNF672 ZNF674 ZNF674-AS1
ZNF675 ZNF677 ZNF678 ZNF679 ZNF680 ZNF681 ZNF682 ZNF683 ZNF684 ZNF687 ZNF687-AS1 ZNF688 ZNF689 ZNF69 ZNF691 ZNF691-DT ZNF692 ZNF692-DT ZNF695 ZNF696 ZNF697 ZNF699 ZNF7 ZNF70 ZNF700
ZNF701 ZNF702P ZNF703 ZNF704 ZNF705A ZNF706 ZNF708 ZNF709 ZNF71 ZNF710 ZNF710-AS1 ZNF711 ZNF713 ZNF714 ZNF716 ZNF717 ZNF718 ZNF721 ZNF724 ZNF726 ZNF728 ZNF730 ZNF732 ZNF735 ZNF736
ZNF737 ZNF738 ZNF74 ZNF740 ZNF746 ZNF747 ZNF747-DT ZNF749 ZNF750 ZNF75A ZNF75D ZNF76 ZNF761 ZNF763 ZNF764 ZNF765 ZNF766 ZNF767P ZNF768 ZNF77 ZNF770 ZNF771 ZNF772 ZNF773 ZNF774
ZNF775 ZNF775-AS1 ZNF776 ZNF778 ZNF778-DT ZNF780A ZNF780B ZNF781 ZNF782 ZNF783 ZNF784 ZNF785 ZNF786 ZNF787 ZNF789 ZNF79 ZNF790 ZNF790-AS1 ZNF791 ZNF792 ZNF793 ZNF793-AS1 ZNF799 ZNF8 ZNF8-DT
ZNF8-ERVK3-1 ZNF80 ZNF800 ZNF804A ZNF804B ZNF805 ZNF808 ZNF81 ZNF813 ZNF814 ZNF816 ZNF816-ZNF321P ZNF818P ZNF821 ZNF823 ZNF826P ZNF827 ZNF829 ZNF83 ZNF830 ZNF833P ZNF836 ZNF837 ZNF839 ZNF84
ZNF84-DT ZNF841 ZNF843 ZNF844 ZNF845 ZNF85 ZNF850 ZNF850-DT ZNF852 ZNF853 ZNF860 ZNF861P ZNF862 ZNF865 ZNF875 ZNF876P ZNF878 ZNF879 ZNF880 ZNF888 ZNF890P ZNF891 ZNF892 ZNF90 ZNF91
ZNF92 ZNF93 ZNF98 ZNF99 ZNFX1 ZNG1A ZNG1B ZNG1E ZNHIT1 ZNHIT2 ZNHIT3 ZNHIT6 ZNNT1 ZNRD2 ZNRF1 ZNRF2 ZNRF3 ZNRF3-AS1 ZP1 ZP2 ZP3 ZPBP ZPBP2 ZPLD1 ZPLD2P
ZPR1 ZRANB2 ZRANB2-DT ZRANB3 ZRSR2 ZRSR2P1 ZSCAN10 ZSCAN12 ZSCAN16 ZSCAN16-AS1 ZSCAN18 ZSCAN2 ZSCAN20 ZSCAN21 ZSCAN22 ZSCAN23 ZSCAN25 ZSCAN26 ZSCAN29 ZSCAN30 ZSCAN31 ZSCAN32 ZSCAN5A ZSCAN5A-AS1 ZSCAN5C
ZSCAN9 ZSWIM1 ZSWIM2 ZSWIM3 ZSWIM4 ZSWIM5 ZSWIM6 ZSWIM7 ZSWIM8 ZSWIM8-AS1 ZSWIM9 ZUP1 ZW10 ZWILCH ZWINT ZXDA ZXDC ZYG11A ZYG11B ZYX ZYXP1 ZZEF1 ZZZ3

Factor: GATA2 (GATA binding protein 2)
